GO term: obsolete norepinephrine transport
Species: Xenopus tropicalis
Database: Gene Ontology annotations
Description: OBSOLETE. The directed movement of norepinephrine into, out of or within a cell, or between cells, by means of some agent such as a transporter or pore. Norepinephrine (3,4-dihydroxyphenyl-2-aminoethanol) is a hormone secreted by the adrenal medulla and a neurotransmitter in the sympathetic peripheral nervous system and in some tracts of the CNS. It is also the biosynthetic precursor of epinephrine.
Identifier: GO:0015874
Aspect: biological process
Evidence codes: IBA biological aspect of ancestor

Genes annotated directly (1):
- slc6a2 (solute carrier family 6 member 2): involved in, IBA
